# rRNA (guanine-N7)-methylation

Organism: Rattus norvegicus
Source: Gene Ontology annotations
Aspect: biological process
Evidence codes: IEA electronic annotation; ISO sequence orthology

The addition of a methyl group to the N7 atom in the base portion of a guanine nucleotide residue in an rRNA molecule.

Genes annotated directly (2):
- Bud23 (BUD23, rRNA methyltransferase and ribosome maturation factor): involved in, IEA; ISO
- Trmt112 (tRNA methyltransferase activator subunit 11-2): involved in, ISO

Identifier: GO:0070476
Parent terms: is a RNA (guanine-N7)-methylation; is a rRNA base methylation
